nucleolus (GO:0005730)
Mus musculus, miEAA, GO Annotations indirect mature

microRNAs (484):
mmu-miR-10b-5p, mmu-miR-135a-5p, mmu-miR-3060-3p, mmu-miR-34c-5p, mmu-miR-704, mmu-miR-1950, mmu-miR-677-5p, mmu-miR-669a-3p, mmu-miR-3108-5p, mmu-miR-547-3p, mmu-miR-344c-3p, mmu-miR-669o-3p, mmu-miR-297b-5p, mmu-miR-138-5p, mmu-miR-369-5p, mmu-miR-141-3p, mmu-miR-1931, mmu-miR-883a-5p, mmu-miR-1192, mmu-miR-669n, mmu-miR-615-5p, mmu-miR-3102-3p, mmu-miR-323-3p, mmu-miR-511-3p, mmu-miR-377-3p,
mmu-miR-669g, mmu-miR-1946a, mmu-miR-3082-3p, mmu-miR-383-5p, mmu-miR-331-3p, mmu-miR-3474, mmu-miR-449a-5p, mmu-miR-466e-5p, mmu-miR-343, mmu-miR-297a-5p, mmu-miR-7680-3p, mmu-miR-654-3p, mmu-miR-679-5p, mmu-miR-434-3p, mmu-miR-1981-5p, mmu-miR-672-3p, mmu-miR-687, mmu-miR-876-5p, mmu-miR-709, mmu-miR-125b-5p, mmu-miR-3109-3p, mmu-miR-195a-5p, mmu-miR-759, mmu-miR-205-5p, mmu-miR-421-3p,
mmu-miR-345-3p, mmu-miR-669b-5p, mmu-miR-16-5p, mmu-miR-214-3p, mmu-miR-3967, mmu-miR-7a-5p, mmu-miR-1264-3p, mmu-miR-490-3p, mmu-miR-509-5p, mmu-miR-191-5p, mmu-miR-362-3p, mmu-miR-210-3p, mmu-miR-875-5p, mmu-miR-144-3p, mmu-miR-804, mmu-miR-542-3p, mmu-miR-146a-5p, mmu-miR-423-5p, mmu-miR-350-3p, mmu-miR-9-5p, mmu-miR-3100-5p, mmu-miR-455-3p, mmu-miR-3471, mmu-miR-499-5p, mmu-miR-1897-5p,
mmu-miR-181c-5p, mmu-miR-669m-3p, mmu-miR-669o-5p, mmu-miR-181d-5p, mmu-miR-3083-5p, mmu-miR-101a-3p, mmu-miR-5114, mmu-miR-5113, mmu-miR-505-3p, mmu-miR-466n-3p, mmu-miR-3076-3p, mmu-miR-669h-3p, mmu-miR-674-5p, mmu-miR-329-3p, mmu-miR-3102-5p, mmu-miR-497a-5p, mmu-miR-130a-3p, mmu-miR-882, mmu-miR-3091-5p, mmu-miR-301b-3p, mmu-miR-3963, mmu-miR-1953, mmu-miR-5126, mmu-miR-1936, mmu-miR-19b-3p,
mmu-miR-21a-5p, mmu-miR-291b-5p, mmu-miR-136-5p, mmu-miR-1930-5p, mmu-miR-499-3p, mmu-miR-5106, mmu-miR-7013-3p, mmu-miR-452-5p, mmu-miR-23a-3p, mmu-miR-1199-5p, mmu-miR-122-5p, mmu-miR-488-3p, mmu-miR-206-3p, mmu-miR-17-5p, mmu-miR-3086-3p, mmu-miR-429-3p, mmu-miR-466q, mmu-miR-384-3p, mmu-miR-202-5p, mmu-miR-1960, mmu-miR-380-3p, mmu-miR-466k, mmu-miR-129-5p, mmu-miR-690, mmu-miR-124-3p,
mmu-miR-3087-3p, mmu-miR-501-3p, mmu-miR-101b-3p, mmu-miR-145a-5p, mmu-miR-324-3p, mmu-miR-5116, mmu-miR-1194, mmu-miR-1198-5p, mmu-miR-295-3p, mmu-miR-592-5p, mmu-miR-185-5p, mmu-miR-3099-3p, mmu-miR-3106-5p, mmu-miR-344-3p, mmu-miR-3072-3p, mmu-miR-1907, mmu-miR-466g, mmu-miR-544-3p, mmu-miR-337-3p, mmu-miR-346-5p, mmu-miR-200b-3p, mmu-miR-7b-5p, mmu-miR-211-5p, mmu-miR-883a-3p, mmu-miR-3074-5p,
mmu-miR-6344, mmu-miR-344b-3p, mmu-let-7b-5p, mmu-miR-3961, mmu-miR-216b-5p, mmu-miR-139-5p, mmu-miR-378a-3p, mmu-miR-7663-5p, mmu-miR-127-3p, mmu-miR-98-5p, mmu-miR-449c-5p, mmu-miR-1971, mmu-miR-667-3p, mmu-miR-3473c, mmu-miR-466a-5p, mmu-miR-466n-5p, mmu-miR-686, mmu-miR-590-5p, mmu-miR-802-5p, mmu-miR-1197-3p, mmu-miR-433-3p, mmu-miR-135b-5p, mmu-miR-742-3p, mmu-miR-717, mmu-miR-5133,
mmu-miR-3090-3p, mmu-miR-125b-2-3p, mmu-miR-743a-3p, mmu-miR-5099, mmu-miR-3095-5p, mmu-miR-3074-1-3p, mmu-miR-683, mmu-miR-764-5p, mmu-miR-361-5p, mmu-miR-679-3p, mmu-miR-1892, mmu-miR-881-3p, mmu-miR-1187, mmu-miR-1927, mmu-miR-466d-5p, mmu-miR-672-5p, mmu-miR-466o-3p, mmu-miR-3066-5p, mmu-miR-155-5p, mmu-miR-300-3p, mmu-miR-669k-3p, mmu-miR-290a-5p, mmu-miR-183-5p, mmu-miR-491-5p, mmu-miR-706,
mmu-miR-669e-3p, mmu-miR-3074-2-3p, mmu-miR-764-3p, mmu-miR-714, mmu-miR-505-5p, mmu-miR-5128, mmu-miR-409-5p, mmu-miR-3966, mmu-miR-410-3p, mmu-miR-5125, mmu-miR-190a-5p, mmu-miR-208a-5p, mmu-miR-741-3p, mmu-miR-466i-5p, mmu-miR-223-3p, mmu-miR-374b-5p, mmu-miR-291a-5p, mmu-miR-696, mmu-miR-1929-5p, mmu-miR-322-5p, mmu-miR-871-5p, mmu-miR-425-5p, mmu-miR-344d-3p, mmu-miR-3062-5p, mmu-miR-33-5p,
mmu-miR-344f-3p, mmu-miR-1970, mmu-miR-3473a, mmu-miR-181a-5p, mmu-miR-7078-3p, mmu-miR-335-3p, mmu-miR-450b-3p, mmu-miR-151-5p, mmu-miR-5112, mmu-miR-216a-5p, mmu-miR-374c-5p, mmu-miR-500-3p, mmu-miR-673-5p, mmu-let-7e-5p, mmu-miR-2183, mmu-miR-1933-3p, mmu-miR-3113-5p, mmu-let-7c-5p, mmu-miR-1952, mmu-miR-339-5p, mmu-miR-5120, mmu-miR-495-3p, mmu-miR-291a-3p, mmu-miR-3472, mmu-miR-1843a-5p,
mmu-miR-467g, mmu-miR-1938, mmu-miR-30e-5p, mmu-miR-466l-3p, mmu-miR-703, mmu-miR-134-5p, mmu-miR-761, mmu-miR-342-3p, mmu-miR-3075-5p, mmu-miR-669a-3-3p, mmu-miR-1955-5p, mmu-miR-883b-3p, mmu-miR-470-5p, mmu-miR-15a-5p, mmu-miR-298-5p, mmu-miR-3071-5p, mmu-miR-302b-3p, mmu-miR-1894-3p, mmu-miR-149-5p, mmu-miR-1934-5p, mmu-miR-5127, mmu-miR-30c-5p, mmu-miR-2136, mmu-miR-1956, mmu-miR-540-3p,
mmu-miR-3105-3p, mmu-miR-466h-3p, mmu-miR-26a-5p, mmu-miR-27a-3p, mmu-miR-344e-3p, mmu-miR-466i-3p, mmu-miR-546, mmu-miR-3064-5p, mmu-miR-1264-5p, mmu-miR-129-2-3p, mmu-miR-501-5p, mmu-miR-466e-3p, mmu-miR-453, mmu-miR-466p-3p, mmu-miR-3093-5p, mmu-miR-132-3p, mmu-miR-30d-5p, mmu-miR-5107-5p, mmu-miR-200c-3p, mmu-miR-484, mmu-miR-1983, mmu-miR-363-5p, mmu-miR-702-3p, mmu-miR-15b-5p, mmu-miR-1912-3p,
mmu-miR-27b-3p, mmu-miR-302a-3p, mmu-miR-302d-3p, mmu-miR-431-5p, mmu-miR-465c-5p, mmu-miR-466l-5p, mmu-miR-539-5p, mmu-miR-125a-3p, mmu-miR-3079-5p, mmu-miR-344f-5p, mmu-miR-467f, mmu-miR-669e-5p, mmu-miR-1224-5p, mmu-miR-3097-3p, mmu-miR-34b-5p, mmu-let-7f-5p, mmu-miR-192-5p, mmu-miR-668-3p, mmu-miR-503-5p, mmu-miR-543-3p, mmu-miR-5123, mmu-miR-493-3p, mmu-miR-3073a-5p, mmu-miR-3473d, mmu-miR-466p-5p,
mmu-miR-22-3p, mmu-miR-466j, mmu-miR-31-5p, mmu-miR-463-3p, mmu-miR-1906, mmu-miR-693-3p, mmu-miR-34a-5p, mmu-miR-376c-3p, mmu-miR-202-3p, mmu-let-7g-5p, mmu-miR-212-3p, mmu-miR-297c-5p, mmu-miR-3068-5p, mmu-miR-5110, mmu-miR-126a-5p, mmu-miR-5101, mmu-miR-1896, mmu-miR-3064-3p, mmu-miR-370-3p, mmu-miR-1251-5p, mmu-miR-3475-3p, mmu-miR-362-5p, mmu-miR-466d-3p, mmu-miR-486b-5p, mmu-miR-758-3p,
mmu-miR-3082-5p, mmu-miR-3061-3p, mmu-miR-1839-5p, mmu-miR-212-5p, mmu-miR-204-5p, mmu-miR-694, mmu-miR-1894-5p, mmu-miR-3572-3p, mmu-miR-883b-5p, mmu-miR-466h-5p, mmu-miR-486a-5p, mmu-miR-105, mmu-miR-1943-5p, mmu-miR-30b-5p, mmu-miR-1a-3p, mmu-miR-666-5p, mmu-miR-320-3p, mmu-miR-344g-3p, mmu-miR-375-3p, mmu-miR-3470a, mmu-miR-3473b, mmu-miR-466f-3p, mmu-miR-1961, mmu-miR-5104, mmu-miR-5121,
mmu-miR-5135, mmu-miR-3110-5p, mmu-miR-323-5p, mmu-miR-1958, mmu-miR-452-3p, mmu-miR-466a-3p, mmu-miR-468-3p, mmu-miR-3058-5p, mmu-miR-10a-5p, mmu-miR-3084-3p, mmu-miR-669d-5p, mmu-miR-465a-5p, mmu-miR-691, mmu-miR-124-5p, mmu-miR-3971, mmu-miR-669c-3p, mmu-miR-181b-5p, mmu-miR-1b-5p, mmu-miR-3085-3p, mmu-miR-24-3p, mmu-miR-412-3p, mmu-miR-465b-5p, mmu-miR-291b-3p, mmu-miR-466m-3p, mmu-miR-743b-3p,
mmu-miR-25-3p, mmu-miR-466b-3p, mmu-miR-449b, mmu-miR-292a-5p, mmu-miR-590-3p, mmu-miR-682, mmu-miR-335-5p, mmu-miR-133a-5p, mmu-miR-3569-3p, mmu-miR-345-5p, mmu-miR-466c-3p, mmu-miR-351-5p, mmu-miR-325-3p, mmu-miR-669f-3p, mmu-miR-130b-3p, mmu-miR-3100-3p, mmu-miR-297b-3p, mmu-miR-1195, mmu-miR-30a-5p, mmu-miR-1843b-5p, mmu-miR-878-3p, mmu-miR-142a-3p, mmu-miR-142a-5p, mmu-miR-7116-3p, mmu-miR-338-5p,
mmu-miR-653-5p, mmu-miR-201-5p, mmu-miR-186-5p, mmu-miR-137-3p, mmu-miR-19a-3p, mmu-miR-133a-3p, mmu-miR-669c-5p, mmu-let-7i-5p, mmu-miR-721, mmu-miR-448-5p, mmu-miR-669m-5p, mmu-miR-3079-3p, mmu-miR-3093-3p, mmu-miR-218-5p, mmu-miR-5119, mmu-miR-20a-5p, mmu-miR-599, mmu-miR-215-5p, mmu-miR-5098, mmu-miR-770-5p, mmu-miR-24-2-5p, mmu-miR-665-3p, mmu-miR-692, mmu-miR-369-3p, mmu-miR-6951-3p,
mmu-miR-294-3p, mmu-miR-684, mmu-miR-3470b, mmu-miR-99a-5p, mmu-let-7d-5p, mmu-miR-466f, mmu-miR-712-5p, mmu-miR-3089-5p, mmu-miR-767, mmu-miR-101c, mmu-miR-760-5p, mmu-miR-489-3p, mmu-miR-150-5p, mmu-let-7a-5p, mmu-miR-125a-5p, mmu-miR-301a-3p, mmu-miR-324-5p, mmu-miR-541-5p, mmu-miR-3065-5p, mmu-miR-544-5p, mmu-miR-182-5p, mmu-miR-466m-5p, mmu-miR-219a-5p, mmu-miR-24-1-5p, mmu-miR-200a-3p,
mmu-miR-1903, mmu-miR-207, mmu-miR-3063-3p, mmu-miR-451a, mmu-miR-466f-5p, mmu-miR-450b-5p, mmu-miR-340-5p, mmu-miR-129-1-3p, mmu-miR-296-5p
